Set: Monocyte Blood Human
Species: Homo sapiens
Database: Enrichr library CellMarker 2024
Set type: marker genes of a cell type
Resource: http://bio-bigdata.hrbmu.edu.cn/CellMarker/

Genes (52):
BSG, CCR2, CD14, CD163, CD1C, CD244, CD33, CD38, CD4, CD63, CD68, CD8A, CSF3R, CTSW, CXCL10, CXCR3, FAS, FCGR1A, FCGR3A, FCN1, GATA2, GNLY, GZMH, HDC, ICAM4,
IFI44, IFI44L, IFITM1, IL10, IL18, IL1B, IL32, IL6, ISG15, ITGB3, LGALS13, LYZ, MPEG1, MPO, MS4A4A, MT-CO2, NECTIN2, OSM, PLAUR, PRF1, S100A12, SELPLG, SIGLEC1, STAB1, TMEM119,
TNF, VCAN
